succinate-hydroxymethylglutarate CoA-transferase activity
Gallus gallus, Gene Ontology annotations

Catalysis of the reaction: 3-hydroxy-3-methylglutarate + succinyl-CoA = (3S)-3-hydroxy-3-methylglutaryl-CoA + succinate.

Identifier: GO:0047369
Parent terms: is a CoA-transferase activity
Aspect: molecular function
Evidence codes: IBA biological aspect of ancestor; IEA electronic annotation

Genes annotated directly (1):
- SUGCT (succinyl-CoA:glutarate-CoA transferase): enables, IBA; IEA
